Disease: combined oxidative phosphorylation defect type 2
Species: Homo sapiens
Database: GenCC gene-disease validity submissions
Identifier: MONDO:0012510

Genes (1):
- MRPS16 (mitochondrial ribosomal protein S16): limited (autosomal recessive, Labcorp Genetics (formerly Invitae)) PMID:18539099 PMID:28749478; supportive (autosomal recessive, Orphanet) PMID:15505824; moderate (autosomal recessive, PanelApp Australia) PMID:15505824 PMID:28749478
